Organism: Mus musculus
Source: Gene Ontology annotations
Aspect: biological process
Evidence codes: IEA electronic annotation; IMP mutant phenotype; ISO sequence orthology; ISS sequence or structural similarity

Genes annotated directly (3):
- Cma1 (chymase 1, mast cell): involved in, ISO
- Ctss (cathepsin S): involved in, IMP PMID:22952693; IEA; ISO
- Hpn (hepsin): involved in, ISS; ISO

GO term: basement membrane disassembly
The controlled breakdown of the basement membrane in the context of a normal process such as imaginal disc eversion.
Identifier: GO:0034769
Parent terms: is a extracellular matrix disassembly; is a basement membrane organization
